# negative regulation of termination of DNA-templated transcription (GO:0060567)

Organism: Mus musculus
Source: miEAA, GO Annotations indirect mature

microRNAs (1):
mmu-miR-149-5p
